Organism: Macaca mulatta
Source: Gene Ontology annotations
Aspect: biological process
Evidence codes: IBA biological aspect of ancestor; IEA electronic annotation

Genes annotated directly (2):
- ICE2 (interactor of little elongation complex ELL subunit 2): involved in, IBA; IEA
- BDP1: involved in, IBA; IEA

Genes annotated directly: involved in, IEA (16):
- AR (androgen receptor)
- BAZ1B (bromodomain adjacent to zinc finger domain 1B)
- BRF2
- CHD8 (chromodomain helicase DNA binding protein 8)
- DDX21 (DExD-box helicase 21)
- DEK (DEK proto-oncogene)
- ELL (elongation factor for RNA polymerase II)
- ERCC6 (ERCC excision repair 6, chromatin remodeling factor)
- ICE1 (interactor of little elongation complex ELL subunit 1)
- MTOR (mechanistic target of rapamycin kinase)
- MYBBP1A (MYB binding protein 1a)
- RPTOR (regulatory associated protein of MTOR complex 1)
- SF3B1 (splicing factor 3b subunit 1)
- SMARCA5 (SWI/SNF related, matrix associated, actin dependent regulator of chromatin, subfamily a, member 5)
- TBP (TATA-box binding protein)
- ZC3H8 (zinc finger CCCH-type containing 8)

GO term: positive regulation of transcription by RNA polymerase III
Any process that activates or increases the frequency, rate or extent of transcription mediated by RNA polymerase III.
Identifier: GO:0045945
Synonyms: positive regulation of transcription from Pol III promoter; positive regulation of transcription from RNA polymerase III promoter; up regulation of transcription from RNA polymerase III promoter; up-regulation of transcription from RNA polymerase III promoter; upregulation of transcription from RNA polymerase III promoter
Parent terms: is a regulation of transcription by RNA polymerase III; is a positive regulation of DNA-templated transcription
Regulates: positively regulates transcription by RNA polymerase III
